Gene set: vagus nerve morphogenesis
Species: Homo sapiens
Database: Harmonizome dataset GO Biological Process Annotations 2023
Description: The process in which the anatomical structure of the vagus nerve is generated and organized. This nerve is primarily sensory but also has visceromotor components. It originates in the brain stem and controls many autonomic functions of the heart, lungs, stomach, pharynx, larynx, trachea, esophagus and other gastrointestinal tract components. It controls some motor functions such as speech. The sensory branches mediate sensation from the pharynx, larynx, thorax and abdomen; it also innervates taste buds in the epiglottis. (Gene Ontology, GO_0021644)
Link: http://amigo.geneontology.org/amigo/term/GO_0021644
Set type: biological process
Association: gene-biological process associations from curated gene annotations
Measurement: association by literature curation

Genes (1):
TBX1
